TET1
Homo sapiens, miEAA, miRTarBase mature

microRNAs (19):
- hsa-miR-3686
- hsa-miR-576-5p
- hsa-miR-7159-5p
- hsa-miR-421
- hsa-miR-4263
- hsa-miR-454-3p
- hsa-miR-141-3p
- hsa-miR-29a-3p
- hsa-miR-21-5p
- hsa-miR-4735-5p
- hsa-miR-505-3p
- hsa-miR-3065-5p
- hsa-miR-877-5p
- hsa-miR-205-3p
- hsa-miR-30a-5p
- hsa-miR-1305
- hsa-miR-29b-3p
- hsa-miR-4778-5p
- hsa-miR-5571-5p
